Disease: pontocerebellar hypoplasia type 2B
Species: Mus musculus
Database: Alliance of Genome Resources disease annotations
Description: A severe pontocerebellar hypoplasia that is characterized by progressive microcephaly, clonus, dysphagia and failure to thrive, has material basis in autosomal recessive inheritance of mutation in the TSEN2 gene.
Identifier: DOID:0060268
Synonyms: PCH2B; TSEN2-RELATED CONDITION
Parent terms: is a autosomal recessive disease; is a pontocerebellar hypoplasia type 2
Evidence codes: IEA electronic annotation

Associated genes (1):
- Tsen2 (tRNA splicing endonuclease subunit 2): implicated via orthology, IEA based on TSEN2 (Hsa)
